Organism: Mus musculus
Source: MSigDB 2026.2.Mm, GO biological process

Members (26):
- Abcg1 (ATP binding cassette subfamily G member 1)
- Asxl1 (ASXL transcriptional regulator 1)
- Ces1a (carboxylesterase 1A)
- Ces1e (carboxylesterase 1E)
- Ces1f (carboxylesterase 1F)
- Ces1g (carboxylesterase 1G)
- Clstn3 (calsyntenin 3)
- Crp (C-reactive protein, pentraxin-related)
- Fxn (frataxin)
- Itgav (integrin alpha V)
- Itgb3 (integrin beta 3)
- Lep (leptin)
- Mup1 (major urinary protein 1)
- Mup11 (major urinary protein 11)
- Mup2 (major urinary protein 2)
- Mup3 (major urinary protein 3)
- Mup4 (major urinary protein 4)
- Mup5 (major urinary protein 5)
- Nfkbia (nuclear factor of kappa light polypeptide gene enhancer in B cells inhibitor, alpha)
- Nr1h2 (nuclear receptor subfamily 1, group H, member 2)
- Nr1h3 (nuclear receptor subfamily 1, group H, member 3)
- Ppara (peroxisome proliferator activated receptor alpha)
- Pparg (peroxisome proliferator activated receptor gamma)
- Ptpn2 (protein tyrosine phosphatase, non-receptor type 2)
- Trem2 (triggering receptor expressed on myeloid cells 2)
- Ttc39b (tetratricopeptide repeat domain 39B)

Set: GOBP_NEGATIVE_REGULATION_OF_LIPID_STORAGE
negative regulation of lipid storage
Exact source: GO:0010888
